# ALOSETRON HYDROCHLORIDE

Organism: Homo sapiens
Source: DGIdb

Targets (5):
- CASP6 (caspase 6): DTC
- HTR3A (5-hydroxytryptamine receptor 3A): inhibitor; ChEMBL
- SENP8 (SUMO peptidase family member, NEDD8 specific): DTC
- SLC5A7 (solute carrier family 5 member 7): DTC
- USP1 (ubiquitin specific peptidase 1): DTC
